ERBB2-ERBB3 signaling pathway (GO:0038133)
Mus musculus, miEAA, GO Annotations indirect mature

microRNAs (1):
- mmu-miR-22-3p
